GTP metabolic process (GO:0046039)
Homo sapiens, miEAA, GO Annotations indirect mature

microRNAs (333):
hsa-miR-6799-5p, hsa-miR-1976, hsa-miR-95-5p, hsa-miR-519a-3p, hsa-miR-30b-3p, hsa-miR-577, hsa-miR-324-5p, hsa-miR-124-3p, hsa-miR-185-5p, hsa-miR-1245b-3p, hsa-miR-744-5p, hsa-miR-23a-3p, hsa-miR-7154-3p, hsa-miR-6768-3p, hsa-miR-5589-5p, hsa-miR-373-3p, hsa-miR-6867-3p, hsa-miR-4690-5p, hsa-miR-3689b-3p, hsa-miR-1910-3p, hsa-miR-513b-5p, hsa-let-7i-5p, hsa-miR-3190-3p, hsa-miR-4797-3p, hsa-miR-219b-3p,
hsa-miR-122b-5p, hsa-miR-3646, hsa-miR-127-5p, hsa-miR-15a-5p, hsa-miR-203a-3p, hsa-miR-4276, hsa-miR-3714, hsa-miR-548t-5p, hsa-miR-6798-5p, hsa-miR-4685-3p, hsa-miR-4761-3p, hsa-miR-592, hsa-miR-4728-5p, hsa-miR-4684-5p, hsa-miR-3666, hsa-miR-4465, hsa-miR-5004-5p, hsa-miR-3689c, hsa-miR-597-3p, hsa-miR-548an, hsa-miR-579-3p, hsa-miR-98-5p, hsa-miR-564, hsa-miR-4510, hsa-miR-484,
hsa-miR-6892-3p, hsa-miR-424-5p, hsa-miR-92a-2-5p, hsa-miR-3686, hsa-miR-545-3p, hsa-miR-6127, hsa-miR-4500, hsa-miR-6884-5p, hsa-miR-5089-5p, hsa-miR-5693, hsa-miR-6801-5p, hsa-miR-4711-5p, hsa-miR-6791-3p, hsa-miR-4692, hsa-miR-5190, hsa-miR-23c, hsa-miR-526b-3p, hsa-miR-6130, hsa-miR-615-3p, hsa-miR-6833-5p, hsa-miR-7112-3p, hsa-miR-1249-5p, hsa-miR-548aw, hsa-miR-942-5p, hsa-let-7g-5p,
hsa-miR-3662, hsa-miR-3186-5p, hsa-miR-30c-2-3p, hsa-let-7f-5p, hsa-miR-122-5p, hsa-miR-1468-3p, hsa-miR-16-5p, hsa-miR-891a-3p, hsa-miR-32-5p, hsa-miR-519c-3p, hsa-miR-504-3p, hsa-miR-6780a-5p, hsa-miR-4310, hsa-miR-3976, hsa-miR-302a-3p, hsa-miR-7153-3p, hsa-miR-4270, hsa-miR-6758-3p, hsa-miR-3928-5p, hsa-miR-518a-5p, hsa-miR-4739, hsa-miR-302b-3p, hsa-miR-7158-3p, hsa-miR-6872-3p, hsa-miR-107,
hsa-miR-619-5p, hsa-miR-519d-3p, hsa-miR-6797-5p, hsa-miR-186-5p, hsa-let-7e-5p, hsa-miR-202-3p, hsa-miR-5689, hsa-miR-5697, hsa-miR-940, hsa-miR-6838-5p, hsa-miR-520c-3p, hsa-miR-939-5p, hsa-miR-6763-5p, hsa-miR-7162-3p, hsa-miR-3120-3p, hsa-miR-512-3p, hsa-miR-1260b, hsa-miR-197-3p, hsa-miR-1295b-3p, hsa-miR-215-5p, hsa-miR-15b-5p, hsa-miR-664a-3p, hsa-miR-6806-3p, hsa-miR-372-3p, hsa-miR-6821-5p,
hsa-miR-4711-3p, hsa-miR-1343-5p, hsa-miR-34a-5p, hsa-miR-100-3p, hsa-miR-6715b-3p, hsa-miR-302e, hsa-miR-302c-3p, hsa-miR-3150a-3p, hsa-miR-103a-3p, hsa-miR-6794-3p, hsa-miR-6506-5p, hsa-miR-1-3p, hsa-miR-155-5p, hsa-miR-5698, hsa-miR-141-5p, hsa-miR-4649-3p, hsa-miR-887-5p, hsa-miR-24-3p, hsa-miR-19b-3p, hsa-miR-205-5p, hsa-miR-767-5p, hsa-miR-92b-3p, hsa-miR-5587-5p, hsa-miR-362-3p, hsa-miR-26b-5p,
hsa-miR-335-5p, hsa-miR-133b, hsa-miR-22-5p, hsa-miR-8085, hsa-miR-3148, hsa-miR-331-3p, hsa-miR-5197-3p, hsa-miR-329-3p, hsa-miR-1321, hsa-miR-20b-5p, hsa-miR-192-5p, hsa-miR-30c-1-3p, hsa-miR-6771-5p, hsa-miR-7158-5p, hsa-miR-21-5p, hsa-miR-302d-3p, hsa-miR-4732-5p, hsa-miR-548f-5p, hsa-miR-491-5p, hsa-let-7c-5p, hsa-miR-4514, hsa-miR-548p, hsa-miR-5009-3p, hsa-miR-548aj-5p, hsa-miR-2278,
hsa-miR-30a-5p, hsa-miR-6754-5p, hsa-miR-181b-5p, hsa-miR-6779-5p, hsa-miR-451b, hsa-miR-6760-5p, hsa-miR-181a-5p, hsa-miR-6788-5p, hsa-miR-497-5p, hsa-miR-3941, hsa-miR-4491, hsa-miR-6513-5p, hsa-miR-520d-3p, hsa-miR-219b-5p, hsa-miR-582-5p, hsa-miR-519b-3p, hsa-miR-6883-5p, hsa-miR-1273h-5p, hsa-miR-149-5p, hsa-miR-181c-5p, hsa-miR-8485, hsa-miR-4696, hsa-miR-552-5p, hsa-miR-3065-3p, hsa-miR-6787-3p,
hsa-miR-4458, hsa-miR-5696, hsa-miR-4280, hsa-miR-4644, hsa-miR-4657, hsa-miR-6893-5p, hsa-miR-4282, hsa-miR-6831-5p, hsa-miR-3927-3p, hsa-miR-6808-5p, hsa-miR-1250-5p, hsa-miR-4671-5p, hsa-miR-603, hsa-miR-18a-5p, hsa-miR-642a-5p, hsa-miR-527, hsa-miR-6856-5p, hsa-miR-5683, hsa-miR-149-3p, hsa-miR-6771-3p, hsa-miR-7106-5p, hsa-miR-367-3p, hsa-miR-200b-3p, hsa-miR-3130-3p, hsa-miR-6867-5p,
hsa-miR-3122, hsa-miR-4731-5p, hsa-miR-6825-5p, hsa-miR-6499-3p, hsa-miR-130a-5p, hsa-miR-4264, hsa-miR-5010-3p, hsa-miR-19a-3p, hsa-miR-31-3p, hsa-miR-3929, hsa-miR-320a-3p, hsa-miR-4694-5p, hsa-miR-142-3p, hsa-miR-4441, hsa-miR-3613-3p, hsa-miR-6510-5p, hsa-miR-4484, hsa-miR-339-5p, hsa-miR-216b-3p, hsa-miR-548g-5p, hsa-miR-7157-5p, hsa-miR-483-3p, hsa-miR-4668-5p, hsa-miR-302c-5p, hsa-miR-2054,
hsa-miR-2276-5p, hsa-miR-4650-3p, hsa-miR-4468, hsa-miR-6124, hsa-miR-106a-5p, hsa-let-7b-5p, hsa-miR-301b-3p, hsa-miR-23b-3p, hsa-miR-3689a-3p, hsa-miR-4478, hsa-miR-3135b, hsa-miR-485-5p, hsa-miR-130b-3p, hsa-miR-4756-5p, hsa-miR-4469, hsa-miR-153-5p, hsa-miR-6731-5p, hsa-miR-6129, hsa-miR-29a-3p, hsa-miR-93-5p, hsa-miR-195-5p, hsa-miR-7160-5p, hsa-miR-1288-5p, hsa-miR-4695-3p, hsa-miR-6511a-5p,
hsa-miR-1297, hsa-miR-4519, hsa-miR-133a-3p, hsa-miR-520a-3p, hsa-miR-6785-5p, hsa-miR-520b-3p, hsa-miR-6133, hsa-miR-548x-5p, hsa-miR-3913-5p, hsa-miR-301a-3p, hsa-miR-106b-5p, hsa-miR-548az-5p, hsa-miR-665, hsa-let-7a-5p, hsa-let-7d-5p, hsa-miR-4306, hsa-miR-454-3p, hsa-miR-4430, hsa-miR-582-3p, hsa-miR-17-5p, hsa-miR-218-5p, hsa-miR-944, hsa-miR-143-5p, hsa-miR-26a-5p, hsa-miR-342-3p,
hsa-miR-4287, hsa-miR-3175, hsa-miR-3691-3p, hsa-miR-4295, hsa-miR-5011-5p, hsa-miR-100-5p, hsa-miR-3652, hsa-miR-500a-3p, hsa-miR-4779, hsa-miR-4524a-3p, hsa-miR-1827, hsa-miR-1277-5p, hsa-miR-423-5p, hsa-miR-222-3p, hsa-miR-375-3p, hsa-miR-130a-3p, hsa-miR-190a-3p, hsa-miR-450a-1-3p, hsa-miR-7113-3p, hsa-miR-6758-5p, hsa-miR-1250-3p, hsa-miR-431-5p, hsa-miR-181d-5p, hsa-miR-520e-3p, hsa-miR-4760-3p,
hsa-miR-92a-3p, hsa-miR-664b-3p, hsa-miR-6829-3p, hsa-miR-6500-3p, hsa-miR-20a-5p, hsa-miR-3616-3p, hsa-miR-223-5p, hsa-miR-3152-3p
